Dextrotransposition of the great arteries
Homo sapiens, Human Phenotype Ontology gene annotations

A type of transposition of the great arteries (TGA) in which aorta is in front of and primarily to the right of the pulmonary artery. This is the most common kind of TGA.

Identifier: HP:0031348
Synonyms: D-loop transposition of the great arteries; D-TGA
Parent terms: is a Transposition of the great arteries

Genes with this phenotype in their diseases (7):
- ACVR2B (activin A receptor type 2B): heterotaxy, visceral, 4, autosomal (OMIM:613751, 1/3)
- CIROP (ciliated left-right organizer metallopeptidase): visceral heterotaxy 12 (OMIM:619702, 1/21)
- NODAL (nodal growth differentiation factor): heterotaxy, visceral, 5, autosomal (OMIM:270100, 10/14)
- SMAD2 (SMAD family member 2): congenital heart defects, multiple types, 8, with or without heterotaxy (OMIM:619657, 3/5)
- SMG9 (SMG9 nonsense mediated mRNA decay factor): NEURODEVELOPMENTAL DISORDER WITH INTENTION TREMOR, PYRAMIDAL SIGNS, DYSPRAXIA, AND OCULAR ANOMALIES (OMIM:619995, 1/5)
- ZIC3 (Zic family zinc finger 3): heterotaxy, visceral, 1, X-linked (OMIM:306955, 3/11)
- ZNF462 (zinc finger protein 462): Weiss-Kruszka syndrome (OMIM:618619, 1/24)
